thyroid hormone catabolic process
Danio rerio, Gene Ontology annotations

The chemical reactions and pathways resulting in the breakdown of any of the compounds secreted by the thyroid gland, largely thyroxine and triiodothyronine.

Identifier: GO:0042404
Synonyms: thyroid hormone breakdown; thyroid hormone catabolism; thyroid hormone degradation
Parent terms: is a phenol-containing compound catabolic process; is a modified amino acid catabolic process; is a thyroid hormone metabolic process; is a hormone catabolic process
Aspect: biological process
Evidence codes: IEA electronic annotation

Genes annotated directly (1):
- dio1 (iodothyronine deiodinase 1): involved in, IEA
